# ATF1 (activating transcription factor 1)

Organism: Homo sapiens
Source: ChEA3 tissue library, fibroblast
Content: genes co-expressed with the factor in samples of this tissue

Co-expressed genes (300):
NSUN3, LTB4R2, IHO1, NSMCE1, PCF11, SLC35D1, ABCG5, AC005176.2, RP11-691N7.6, HNRNPA3P5, TSEN2, PPP1R14D, NDUFA7, EI24, AP006285.1, AP006285.2, FITM2, TMEM51, RP11-198M15.1, TEX11, ELOVL5, PDCD6IPP2, RP11-568K15.1, MTERF4, SPDYE10,
RPL30P14, TM9SF1, ALDH16A1, RHOG, CCZ1, FLJ42102, DYDC1, RP11-455G16.1, CDH7, MRPS17, ELF3, PIEZO1P1, TLR5, RP11-256K9.1, TTF1, RP5-849L7.1, AC011225.1, SERF1A, C1D, SLC27A5, SPDYE9, APH1B, RP11-358L22.2, MTND4P30, RP11-369K17.2,
CISD2, RP11-390G14.1, SULT2A1, RP11-157G21.2, TCEA2, PDCL3P6, BRD9, JAKMIP3, SAYSD1, DGKA, RPL30P15, RSBN1, RP11-478C1.8, SPDYE11, AC009302.2, CRIPT, AGMAT, AP004289.2, MFAP1, SUMO2, NDUFB6, DIMT1, RP11-680E19.1, TPSB2, FKBP3,
PCLAF, RPS23P7, PMPCA, CRTC1, SNRPB2, TMEM213, AIMP1, GMFB, KBTBD3, PFDN4, TRIM56, SNRPD3, ZSCAN20, AL672296.1, DNAJC19, CTD-3105H18.14, RABL3, ADAM1B, TMPRSS4, SNRPD1, SEH1L, SEM1, RPA3, MRPL19, SRFBP1,
FOXF1, ARAP2, ARHGEF10, VIPR2, RPL36AL, NACA4P, ADK, CWC25, LSM6, SENP5, USP8, KGD4, FBXL18, LSM3, CHRAC1, UBA6, SAG, CCN6, MRPS14, RCBTB2, MRPL57, RP11-169L17.3, SNAPC1, NDUFA5, RP4-701O16.5,
SLC13A4, POMP, MRPL50, IER3IP1, RP11-849H4.2, APOA2, UQCR10, DLEC1, NOL7, SDHAF2, VAPA, COX7B, MNAT1, GCC2, CTD-2192J16.22, CYP8B1, AP000568.2, SNRPF, PNRC2P1, QPCTL, RBM8A, TAF12, ITGB1BP1, FSAF1, NABP1,
CWC15, DNAJA1, AL354828.2, MRPS21, COX16, ECHDC1, CTC-260F20.3, RP11-728K20.1, LACTB2, CETN2, SOD1, MOB4, POLR2J, POLR2L, MAU2, TMA7, ZNF747, ADH4, SYTL3, LINC00265-2P, FAM162A, DUT, COX19, CPB1, BCLAF3,
PET100, CABP7, HEATR3, ZNF430, MAP7D3, RPL7AP58, RPEL1, NEMF, ZNF432, ELOC, UBE2N, UPF3AP2, CMSS1, TMC4, NUDT5, FUNDC1, KLB, RP11-864N7.2, RHEB, PHF6, COXFA4, SHLD2, STMP1, YWHAZP2, MIF4GD,
SGF29, ADIRF, DPH3, TXN, RP11-179A10.2, MED28, RGS16, FAM86EP, FBXO3, SIRPB2, ZCCHC17, LRRC37A5P, REEP3, NISCH, TPTE2P1, HYPK, LAT, PTCD1, BUB3, SOCS7, SCN1A, RBM43, ECHDC2, ARL3, MRPL17,
RP3-445O10.1, EIF5AL1, ZNF138, RP11-734E19.1, RBX1, POLR2K, TMED4, C14orf39, SUMO1, C11orf58, STX8P1, NSL1, TBC1D31, TOMM22, TIMM9, DEK, ZFP30, AC009487.6, CATSPER2P1, ARL1, WBP4, OSBPL6, UQCC3, VN1R1, RPF1,
PABPC3, ANGPT4, MCMDC2, DNAJC8, PPIAP2, C1orf210, FH, RBIS, SMIM7, PIGK, CTC-487M23.8, MRPL14, RP11-130L8.3, DNAJC15, RPL21P11, CEP20, POLR1F, RAB4A, NCALD, FSD1L, CPAP, PRR13, BTF3L4, COX5B, POLE4,
H3-3A, SMIM11, PRPF18, CFL1, NPM1P51, MOB1A, CACYBP, SKA2, BOLA3, ERBIN, PLA2G2C, RP11-324H7.1, GNG10, RP11-290O12.1, DERL2, MGMT, C5orf63, KCP, ATP5MC3, RP11-449H3.3, CNIH1, RSL24D1, UQCC5, ARL6IP6, EBNA1BP2
